Organism: Caenorhabditis elegans
Source: Alliance of Genome Resources disease annotations
Evidence codes: IEA electronic annotation; IMP mutant phenotype

Associated genes (13):
- F59F5.3 (Protein kinase domain-containing protein): implicated via orthology, IEA based on PDGFRB (Hsa)
- sir-2.4 (NAD-dependent protein deacetylase sir-2.4): implicated via orthology, IEA based on Sirt6 (Mmu)
- polg-1 (DNA-directed DNA polymerase): implicated via orthology, IEA based on MIP1 (Sce)
- ifb-2 (Intermediate filament protein ifb-2): implicated via orthology, IEA based on LMNA (Hsa)
- ifc-1 (Intermediate filament protein ifc-1): implicated via orthology, IEA based on LMNA (Hsa), Lmna (Mmu)
- lmn-1 (Lamin-1): implicated, IMP (tm1502) PMID:19235201 | implicated via orthology, IEA based on LMNA (Hsa), LamC (Dme), Lmna (Mmu)
- pif-1 (ATP-dependent DNA helicase;ATP-dependent DNA helicase PIF1): implicated via orthology, IEA based on PIF1 (Sce)
- ifa-3 (Intermediate filament protein ifa-3): implicated via orthology, IEA based on LMNA (Hsa)
- mua-6 (Intermediate filament protein ifa-2): implicated via orthology, IEA based on LMNA (Hsa)
- fce-1 (CAAX prenyl protease 1 homolog): implicated via orthology, IEA based on STE24 (Sce), Zmpste24 (Mmu)
- ifa-1 (Intermediate filament protein A;Intermediate filament protein ifa-1): implicated via orthology, IEA based on LMNA (Hsa)
- pold-1 (DNA polymerase delta catalytic subunit): implicated via orthology, IEA based on POLD1 (Hsa)
- mtx-2 (Metaxin-2 homolog): implicated via orthology, IEA based on MTX2 (Hsa)

Further genes annotated to more specific terms (4):
F17E5.2, rpc-1, dvc-1, baf-1

Disease: progeria
A progeroid syndrome characterized by extreme short stature, low body weight, early loss of hair, lipodystrophy, scleroderma, decreased joint mobility, osteolysis, and facial features that resemble aged persons that has material basis in mutation in the LMNA gene on chromosome 1q22.
Identifier: DOID:3911
Synonyms: HGPS; Hutchinson-Gilford disease; Hutchinson-Gilford progeria syndrome; Hutchinson-Gilford Progeria Syndromes; Hutchinson-Gilford syndrome
Parent terms: is a autosomal dominant disease; is a progeroid syndrome; is a inherited metabolic disorder; is a Premature Aging; is a Laminopathies
Child terms with annotated genes: Fontaine progeroid syndrome (1); Wiedemann-Rautenstrauch syndrome (1); Ruijs-Aalfs syndrome (1); Progeria Syndrome, Childhood-Onset (1)
